Organism: Mus musculus
Source: Alliance of Genome Resources curated wild-type expression
Aspect: anatomical structure
Further genes annotated only to more specific terms: 2042

Genes expressed here (2):
- Pecam1 (platelet/endothelial cell adhesion molecule 1): (TS21, immunohistochemistry) PMID:22496664
- Sall4 (spalt like transcription factor 4): (TS20, immunohistochemistry) PMID:23825698

Structure: germ cell of gonad
Identifier: EMAPA:36000
Parent terms: part of gonad
Child terms with annotated genes: germ cell of ovary (1714); germ cell of testis (574)
